Organism: Mus musculus
Source: MSigDB 2026.2.Mm, GO biological process

Members (257):
Yap1, Sox18, Lamb2, Ubiad1, Tjp1, Rap1a, Spdef, Scrib, Cst3, Kcne1, Rapgef2, Hsd17b4, Rock1, Adam7, Tgfb1, Notch1, Dsp, Akr1b1, Hoxa5, Mir7-2, Nkx6-1, Tjp3, Rap1b, Hoxb13, Mir214,
S1pr2, Src, Icam1, Wnt5a, Sox8, Il1a, Prox1, Met, Rnase10, Acta2, Cxcr4, Esr1, Myo1e, Foxa1, Pecam1, Dmd, Atrx, Atf4, Rapgef3, Pard3, Vegfa, Cdh2, Rdx, Rfx3, Rheb,
Cul3, Frmd6, Onecut1, Fgfr3, Flna, Nkx2-2, E2f4, Adrm1, Six3, Mir541, Sox3, Cftr, Exph5, Ihh, Gsdmc2, Rara, Fgfr2, Tmem79, Ppp1r16b, Jag1, Bmp5, B4galt1, Insm1, Krt10, Pax6,
Pof1b, Cdsn, Bfsp2, Nkx3-2, Dicer1, Epha2, Stx2, Cdk6, Abi2, Flnb, C1galt1, Akap9, Tbc1d20, Dnase1l2, Agt, Hrh2, Kctd10, Hif1a, Hapln2, Id1, F2rl1, Mir7-1, Vim, Proc, Sfn,
Gja1, Epb41l5, Map7, Esr2, Vezf1, Arid4b, Spint2, Tfap2a, Fat1, Jmjd1c, Magi1, Plcb1, Add1, Tfcp2l1, Fem1b, Smo, Sox9, Notch2, Bad, Dll1, Rap2c, Clock, Zdhhc21, S1pr3, Ift74,
Cldn1, Sidt2, Ar, Sgms1, Rarb, Il1b, Cldn3, Mir503, Psap, Tlr9, Ntrk1, Clic4, Msn, Hpse, Plod3, Crygb, F11r, Pde4d, Bmp6, Bcl11b, Fndc3a, Pdgfb, Abcb1b, Ccdc88c, Foxp3,
Tmod1, Iqgap1, Myadm, Vcl, Mir375, Plec, Fshr, Mir874, Arhgef26, Nr5a2, Amotl2, Cldn5, Muc2, Vsig1, Stc1, Rab25, Prox2, Myd88, Bmp4, Prdm1, Rac1, Wt1, Bmal1, Rapgef1, Map3k1,
Magi2, Ikbkb, Pgr, Ros1, Cdh5, Adamtsl4, Slc4a5, Podxl, Klf5, Tnmd, Rhob, Cnmd, Krt2, Ift88, Ccm2, Kdf1, Shroom3, Rock2, Akap11, Tigar, Ezr, Tnf, Gpat4, Gm45837, Asxl1,
Gpx1, Arid4a, Nup210l, Afdn, Rilpl1, Onecut2, Heg1, Axdnd1, Slc9a4, Ampd2, Tmigd1, Bfsp1, Frs2, Tjp2, Rarg, Cryaa, Hoxa13, Robo4, Dact2, Col18a1, Abca12, Il6st, Cgn, Gata1, Palld,
Tfap2c, Notch4, Dmrt1, Rab13, Foxc2, Sipa1l3, Xbp1, Fasn, Fer, Ift22, Foxj1, Nphs2, Smarca4, Fosl2, Ptprs, Pkhd1, Cdh1, Grhl2, Pdpk1, Gpr4, Rilpl2, Mir203, Marveld2, Yipf6, Hydin,
Trp63, Tnfrsf1a, Mir205, St14, Luzp1, Ift27, Nphs1

Set: GOBP_EPITHELIAL_CELL_DEVELOPMENT
epithelial cell development
Exact source: GO:0002064
